Disease: Abnormality of the basal ganglia
Species: Homo sapiens
Database: DisGeNET, all sources
UMLS: C4520981
Class: Anatomical Abnormality

Score 0.1 to 0.3 (15):
AUH PRNP TK2 SUCLA2 AP1S2 AIFM1 KIAA0586 TUBB4A POLR3A DNAH7 IFIH1 CSPP1 SLC19A3 CLPB FOXP2

Score below 0.1, mostly text-mined (2):
KCNQ2, MFF
